Organism: Mus musculus
Source: Alliance of Genome Resources curated wild-type expression
Aspect: anatomical structure

Genes expressed here (108):
- Dact2 (dishevelled-binding antagonist of beta-catenin 2): (TS26, RNA in situ) PMID:20170752; (TS24, RNA in situ) PMID:20170752
- Cdc42 (cell division cycle 42): (TS25, immunohistochemistry) PMID:29684584; (TS23, immunohistochemistry) PMID:29684584
- Hr (Hr, lysine demethylase and nuclear receptor corepressor): (TS24, RNA in situ) PMID:10536052; (TS26, RNA in situ) PMID:10536052
- Sdc4 (syndecan 4): (TS26, immunohistochemistry) PMID:25174688
- Dst (dystonin): (TS26, immunohistochemistry) PMID:9615388; (TS23, immunohistochemistry) PMID:9615388; 2 more
- Rpl21 (ribosomal protein L21): (TS24, RNA in situ) PMID:20043235; (TS23, RNA in situ) PMID:20043235; 2 more
- Larp1 (La ribonucleoprotein 1, translational regulator): (TS22, RNA in situ) PMID:10878606
- Lamc2 (laminin, gamma 2): (TS26, immunohistochemistry) PMID:11669375; (TS23, RNA in situ) PMID:10853832; 2 more
- Plxnb2 (plexin B2): (TS23, RNA in situ) PMID:15661641
- Rps6ka1 (ribosomal protein S6 kinase A1): (TS24, RNA in situ) PMID:24416220
- Pgk1 (phosphoglycerate kinase 1): (TS26, RNA in situ) PMID:18228199
- Bcl11b (B cell leukemia/lymphoma 11B): (TS26, immunohistochemistry) PMID:22629441; (TS26, immunohistochemistry) PMID:19251658; 3 more
- Pitx1 (paired-like homeodomain transcription factor 1): (TS25, RNA in situ) PMID:10625557
- Itgb4 (integrin beta 4): (TS24, RNA in situ) PMID:8834471; (TS26, RNA in situ) PMID:8834471
- Lamb3 (laminin, beta 3): (TS26, RNA in situ) PMID:10853832
- Klf10 (Kruppel-like transcription factor 10): (TS26, immunohistochemistry) PMID:26310138; (TS23, immunohistochemistry) PMID:26310138; 2 more
- Runx2 (runt related transcription factor 2): (TS22, immunohistochemistry) PMID:26759258; (TS24, immunohistochemistry) PMID:26759258
- Rapgef5 (Rap guanine nucleotide exchange factor (GEF) 5): (TS24, RNA in situ) PMID:31163262
- Dlx5 (distal-less homeobox 5): (TS24, RNA in situ) PMID:11180832
- Tor1aip2 (torsin A interacting protein 2): (TS24, RNA in situ) PMID:20623326; (TS23, RNA in situ) PMID:20623326
- Fosb (Fos B proto-oncogene, AP-1 transcription factor subunit): (TS23, RNA in situ) PMID:41573682; (TS22, RNA in situ) PMID:41573682; 1 more
- Sox4 (SRY (sex determining region Y)-box 4): (TS22, RNA in situ) PMID:26864488
- Mapk3 (mitogen-activated protein kinase 3): (TS27, immunohistochemistry) PMID:28825193
- Npnt (nephronectin): (TS24, RNA in situ) PMID:11546798
- Alpl (alkaline phosphatase, liver/bone/kidney): (TS26, immunohistochemistry) PMID:23694930
- Pcna (proliferating cell nuclear antigen): (TS24, immunohistochemistry) PMID:26310138; (TS26, immunohistochemistry) PMID:18082678
- Fgf4 (fibroblast growth factor 4): (TS25, immunohistochemistry) PMID:28806497; (TS25, immunohistochemistry) PMID:14688221; 3 more
- Lfng (LFNG O-fucosylpeptide 3-beta-N-acetylglucosaminyltransferase): (TS24, RNA in situ) PMID:22629441; (TS26, RNA in situ) PMID:22629441
- Cldn1 (claudin 1): (TS27, RNA in situ) PMID:17075866
- Myh10 (myosin, heavy polypeptide 10, non-muscle): (TS22, immunohistochemistry) PMID:31393749
- Sema3a (sema domain, immunoglobulin domain (Ig), short basic domain, secreted, (semaphorin) 3A): (TS27, RNA in situ) PMID:21793640; (TS26, RNA in situ) PMID:15604101; 4 more
- Krt5 (keratin 5): (TS27, immunohistochemistry) PMID:29684584
- Sox9 (SRY (sex determining region Y)-box 9): (TS22, immunohistochemistry) PMID:26538639; (TS28, RNA in situ) PMID:28687932; 8 more
- Arnt (aryl hydrocarbon receptor nuclear translocator): (TS27, RNA in situ) PMID:12502753
- Bsg (basigin): (TS23, RNA in situ) PMID:20369361; (TS24, RNA in situ) PMID:20369361; 1 more
- Atoh1 (atonal bHLH transcription factor 1): (TS23, RNA in situ) PMID:19181188
- Kdf1 (keratinocyte differentiation factor 1): (TS23, RNA in situ) PMID:40739677; (TS27, RNA in situ) PMID:40739677; 3 more
- Notch2 (notch 2): (TS26, RNA in situ) PMID:37330998
- Itgb5 (integrin beta 5): (TS22, RNA in situ) PMID:7848840
- Nfkbia (nuclear factor of kappa light polypeptide gene enhancer in B cells inhibitor, alpha): (TS27, RNA in situ) PMID:23239958; (TS24, RNA in situ) PMID:23239958
- Egr1 (early growth response 1): (TS24, RNA in situ) PMID:1489725
- Itgb1 (integrin beta 1 (fibronectin receptor beta)): (TS23, immunohistochemistry) PMID:23722005; (TS27, immunohistochemistry) PMID:23722005; 3 more
- Bmpr2 (bone morphogenetic protein receptor type 2): (TS24, RNA in situ) PMID:36675162; (TS23, RNA in situ) PMID:36675162; 1 more
- Map2k1 (mitogen-activated protein kinase kinase 1): (TS24, RNA in situ) PMID:23239958
- Tead1 (TEA domain family member 1): (TS24, immunohistochemistry) PMID:33984529; (TS25, immunohistochemistry) PMID:33984529
- Sulf1 (sulfatase 1): (TS24, RNA in situ) PMID:22351753; (TS27, RNA in situ) PMID:22351753
- Sox2 (SRY (sex determining region Y)-box 2): (TS24, immunohistochemistry) PMID:22835638; (TS27, RNA in situ) PMID:22835638; 7 more
- Fhl2 (four and a half LIM domains 2): (TS22, immunohistochemistry) PMID:26759258; (TS22, immunohistochemistry) PMID:22461197; 2 more
- Eda (ectodysplasin-A): (TS26, RNA in situ) PMID:11023871; (TS27, RNA in situ) PMID:11203701; 3 more
- Ccn2 (cellular communication network factor 2): (TS22, immunohistochemistry) PMID:28825193; (TS27, immunohistochemistry) PMID:28825193; 2 more
- Foxi3 (forkhead box I3): (TS26, RNA in situ) PMID:23441037; (TS25, RNA in situ) PMID:23441037
- Ctnnb1 (catenin beta 1): (TS24, immunohistochemistry) PMID:9615388; (TS22, immunohistochemistry) PMID:14997319; 2 more
- Irx1 (Iroquois homeobox 1): (TS27, knock-in reporter) PMID:28746823; (TS26, immunohistochemistry) PMID:28746823
- Fgfbp1 (fibroblast growth factor binding protein 1): (TS24, immunohistochemistry) PMID:11819092
- Hmga2 (high mobility group AT-hook 2): (TS24, RNA in situ) PMID:22639370; (TS27, immunohistochemistry) PMID:30654938; 5 more
- Jup (junction plakoglobin): (TS24, immunohistochemistry) PMID:9615388; (TS26, immunohistochemistry) PMID:9615388
- Erbb2 (erb-b2 receptor tyrosine kinase 2): (TS24, immunohistochemistry) PMID:15690356; (TS26, immunohistochemistry) PMID:15690356
- Dsc3 (desmocollin 3): (TS26, RNA in situ) PMID:41253053; (TS26, immunohistochemistry) PMID:41253053
- Pitx2 (paired-like homeodomain transcription factor 2): (TS24, RNA in situ) PMID:9541211; (TS27, RNA in situ) PMID:18082678; 2 more
- Mapk1 (mitogen-activated protein kinase 1): (TS27, immunohistochemistry) PMID:28825193
- Pdlim7 (PDZ and LIM domain 7): (TS24, immunohistochemistry) PMID:20706776; (TS22, immunohistochemistry) PMID:20706776
- Gnrh1 (gonadotropin releasing hormone 1): (TS22, immunohistochemistry) PMID:17948256; (TS23, immunohistochemistry) PMID:17948256; 1 more
- Id3 (inhibitor of DNA binding 3): (TS22, RNA in situ) PMID:8922523
- Plxna1 (plexin A1): (TS22, RNA in situ) PMID:15661641
- Becn1 (beclin 1, autophagy related): (TS27, immunohistochemistry) PMID:23793984; (TS26, immunohistochemistry) PMID:23793984; 2 more
- Map1lc3a (microtubule-associated protein 1 light chain 3 alpha): (TS26, immunohistochemistry) PMID:23052835; (TS24, immunohistochemistry) PMID:23052835
- Rps6ka3 (ribosomal protein S6 kinase A3): (TS24, RNA in situ) PMID:24416220
- Dlx2 (distal-less homeobox 2): (TS25, immunohistochemistry) PMID:7554927; (TS23, immunohistochemistry) PMID:7554927; 2 more
- Id1 (inhibitor of DNA binding 1, HLH protein): (TS22, RNA in situ) PMID:8922523
- Itm2a (integral membrane protein 2A): (TS25, immunohistochemistry) PMID:25079563; (TS27, immunohistochemistry) PMID:25079563; 6 more
- Smad3 (SMAD family member 3): (TS22, immunohistochemistry) PMID:28825193; (TS27, immunohistochemistry) PMID:28825193
- Zfp354c (zinc finger protein 354C): (TS24, immunohistochemistry) PMID:12070276
- Atf1 (activating transcription factor 1): (TS24, immunohistochemistry) PMID:29445242; (TS26, immunohistochemistry) PMID:29445242
- Jag2 (jagged 2): (TS23, RNA in situ) PMID:19181188
- Cdh3 (cadherin 3): (TS22, immunohistochemistry) PMID:14997319
- Tgfb1 (transforming growth factor, beta 1): (TS27, immunohistochemistry) PMID:28825193; (TS22, immunohistochemistry) PMID:28825193; 1 more
- Bmpr1b (bone morphogenetic protein receptor, type 1B): (TS22, immunohistochemistry) PMID:16432712; (TS23, immunohistochemistry) PMID:16432712
- Smad2 (SMAD family member 2): (TS22, immunohistochemistry) PMID:28825193; (TS27, immunohistochemistry) PMID:28825193
- Sostdc1 (sclerostin domain containing 1): (TS24, RNA in situ) PMID:14623234
- Gapdh (glyceraldehyde-3-phosphate dehydrogenase): (TS26, RNA in situ) PMID:18228199; (TS24, RNA in situ) PMID:18228199; 1 more
- Nog (noggin): (TS25, knock-in reporter) PMID:22302143
- Bmpr1a (bone morphogenetic protein receptor, type 1A): (TS23, immunohistochemistry) PMID:16432712
- Gja1 (gap junction protein, alpha 1): (TS24, immunohistochemistry) PMID:7771689; (TS24, RNA in situ) PMID:7771689
- Fst (follistatin): (TS24, RNA in situ) PMID:22629441; (TS26, RNA in situ) PMID:22629441
- Irf6 (interferon regulatory factor 6): (TS24, RNA in situ) PMID:23239958; (TS27, RNA in situ) PMID:23239958
- Lama3 (laminin, alpha 3): (TS22, RNA in situ) PMID:10853832; (TS26, RNA in situ) PMID:10853832; 1 more
- Cdh1 (cadherin 1): (TS24, immunohistochemistry) PMID:9615388; (TS23, immunohistochemistry) PMID:9615388; 4 more
- Cav1 (caveolin 1, caveolae protein): (TS22, immunohistochemistry) PMID:27075451; (TS24, immunohistochemistry) PMID:27075451
- mt-Atp6 (ATP synthase 6, mitochondrial): (TS25, RNA in situ) PMID:21213027; (TS23, RNA in situ) PMID:21213027; 2 more
- Lef1 (lymphoid enhancer binding factor 1): (TS22, RNA in situ) PMID:15649466
- Pdgfra (platelet derived growth factor receptor, alpha polypeptide): (TS23, immunohistochemistry) PMID:7649812
- Scube3 (signal peptide, CUB domain, EGF-like 3): (TS22, knock-in reporter) PMID:20957652
- Lin28a (lin-28 homolog A): (TS24, immunohistochemistry) PMID:28683410; (TS26, immunohistochemistry) PMID:28683410
- Frg1 (FSHD region gene 1): (TS26, RNA in situ) PMID:27234941; (TS23, immunohistochemistry) PMID:27234941; 4 more
- Tmsb4x (thymosin, beta 4, X chromosome): (TS25, immunohistochemistry) PMID:22344518
- Hspg2 (perlecan (heparan sulfate proteoglycan 2)): (TS26, RNA in situ) PMID:15928325
- Dkk3 (dickkopf WNT signaling pathway inhibitor 3): (TS26, RNA in situ) PMID:15759274
- Amelx (amelogenin, X-linked): (TS26, immunohistochemistry) PMID:19097165
- Sack1h (scaffolding CK1 anchoring protein H): (TS23, immunohistochemistry) PMID:29676651; (TS27, immunohistochemistry) PMID:29676651
- Yap1 (yes-associated protein 1): (TS25, immunohistochemistry) PMID:33984529; (TS24, immunohistochemistry) PMID:33984529; 1 more
- Lin28b (lin-28 homolog B): (TS24, immunohistochemistry) PMID:28683410; (TS22, immunohistochemistry) PMID:28683410; 1 more
- Barx2 (BarH-like homeobox 2): (TS24, RNA in situ) PMID:23684768; (TS27, RNA in situ) PMID:23684768
- Sox11 (SRY (sex determining region Y)-box 11): (TS22, RNA in situ) PMID:26864488
- Plxnb1 (plexin B1): (TS23, RNA in situ) PMID:15661641; (TS22, RNA in situ) PMID:15661641; 1 more
- Msx2 (msh homeobox 2): (TS24, RNA in situ) PMID:1358591; (TS26, RNA in situ) PMID:1358591; 1 more
- Nell1 (NEL-like 1): (TS22, immunohistochemistry) PMID:23264108; (TS26, immunohistochemistry) PMID:23264108; 1 more
- Egfr (epidermal growth factor receptor): (TS24, immunohistochemistry) PMID:15690356; (TS26, immunohistochemistry) PMID:15690356
- Ncam1 (neural cell adhesion molecule 1): (TS22, RNA in situ) PMID:12489161

Structure: outer enamel epithelium
Identifier: EMAPA:38086
Parent terms: part of enamel epithelium
